microRNA set: Cardiovascular System
Species: Homo sapiens
Database: miEAA, miRWalk Organs mature

microRNAs (1):
hsa-miR-195-5p
